Organism: Candida dubliniensis CD36
Source: Gene Ontology annotations
Aspect: cellular component
Evidence codes: IEA electronic annotation

Genes annotated directly: located in, IEA (7):
BNI1, CD36_60210, GIN4, HOF1, IQG1, MLC1, SEC2

GO term: medial cortical node
A component of the cell division site that contains the mid1, cdr2, wee1, klp8, and blt1 proteins, and is involved in contractile ring localization. Medial cortical node complexes appear as cortical dots in the middle of the cell during interphase, and function to recruit other ring components in early mitosis.
Identifier: GO:0071341
Synonyms: mid1p medial cortical dot; midsome
Parent terms: is a cellular anatomical structure; part of medial cortex
Child terms with annotated genes: Cdr2 medial cortical node complex (1)
